Set: PMC4580625-pone.0138726.s006.xlsx-Immune Molecular modules-FOS Mod FOS
Species: Homo sapiens
Database: Enrichr library Rummagene transcription factors
Study: PMC4580625
Set type: gene sets mined from supplementary tables of open-access papers
Resource: https://rummagene.com/

Genes (101):
CHMP1B, CTAGE9, DUSP1, KIAA0232, TRIOBP, G0S2, OSM, GNB1, RSPH3, MAP3K3, CTAGE4, GLA, PRPF18, SPOPL, FAM131A, RELT, MEGF9, KDM7A, FBRS, UBC, MAP1LC3B, HNRNPK, AMPD2, DDX3X, PDPK1,
CTAGE15, AGO4, BECN1, PPFIA1, AKT1, TREM1, DAZAP2, DPH3P1, CYTH2, GAB2, TMPPE, EIF4A3, QKI, FOXO3, NHERF4, MIA2, MYADM, CDK19, RAB43, PDPK2P, H2AC18, IRS2, RBKS, IER3, RGS2,
RELL1, DNAJB9, RHOB, ZSWIM4, CTAGE6, JARID2, MID1IP1, ANKRD13D, SLC31A2, MAP1LC3B2, LPGAT1, HMGCR, SLC12A4, JUNB, ZNF516, RAB5C, PELI2, H2AC20, CACUL1, BEST1, ZFP36, NFKBIA, PPP1R15B, PPM1F, TAX1BP1,
RNASEK, GAB4, ZSWIM6, FTH1, MED13L, CTAGE1, CBL, H2AC19, MCL1, PPTC7, PNRC1, RAPGEF2, ZMIZ1, CCNY, CTAGE8, HCAR3, STRN4, HCAR2, FOS, H2BC18, IER2, PPP1R15A, BTG2, DPH3, DNAJC3,
ARHGEF40
